Organism: Gallus gallus
Source: Gene Ontology annotations
Aspect: biological process
Evidence codes: IBA biological aspect of ancestor; IEA electronic annotation

Genes annotated directly (3):
- A0A8V0Z3J2: involved in, IBA; IEA
- GAMT (guanidinoacetate N-methyltransferase): involved in, IEA
- GATM (glycine amidinotransferase): involved in, IBA; IEA

GO term: creatine biosynthetic process
The chemical reactions and pathways resulting in the formation of creatine, N-[amino(imino)methyl]-N-methylglycine. Creatine is formed by a process beginning with amidino group transfer from L-arginine to glycine to form guanidinoacetate, followed by methyl group transfer from S-adenosyl-L-methionine to guanidinoacetate; it is then is phosphorylated to form a pool that stores high energy phosphate for the replenishment of ATP during periods of high, or fluctuating energy demand. In animals, most creatine is transported to and used in muscle.
Identifier: GO:0006601
Synonyms: creatine anabolism; creatine biosynthesis; creatine formation; creatine synthesis
Parent terms: is a creatine metabolic process; is a modified amino acid biosynthetic process; is a monocarboxylic acid biosynthetic process
